# Mahvash disease

Organism: Mus musculus
Source: Alliance of Genome Resources disease annotations
Evidence codes: IEA electronic annotation; TAS traceable author statement

An endocrine pancreas disease characterized by pancreatic alpha cell hyperplasia, pancreatic neuroendocrine tumors and increased serum glucagon levels that has material basis in homozygous or compound heterozygous inactivating mutation of the GCGR gene on chromosome 17q25.3.

Associated genes (1):
- Gcgr (glucagon receptor): implicated, TAS (Gcgr<em2Smoc>) PMID:32677665 | implicated via orthology, IEA based on GCGR (Hsa)

Identifier: DOID:0112306
Synonyms: alpha-cell hyperplasia with glucagonemia; GCGR-RELATED CONDITION; GCGR-related hyperglucagonemia; MVAH; nesidioblastosis, alpha cell hyperplasia, microglucagonoma, and nonfunctioning islet cell tumor
Parent terms: is a autosomal recessive disease; is a endocrine pancreas disease
